Organism: Homo sapiens
Source: Enrichr library PanglaoDB Augmented 2021
Set type: marker genes of a cell type
Resource: https://panglaodb.se/

Genes (134):
KRT5, SDC4, NNMT, KRT16, CBLC, RHOD, FOXQ1, TMEM125, ABCG2, EPS8L2, ALDH1A3, PADI2, TACSTD2, AP1M2, KDM3A, MYO5B, ANO1, RAB25, RIPK4, ARHGEF5, SLC30A2, SERPINB5, C1orf210, GJB3, SACK1B,
MST1R, SGMS2, KRT80, SCEL, LAMC2, ELF3, CLDN4, ARHGEF16, CLDN3, PIEZO1, TSPAN1, EPN3, SDC1, CSN3, GRB7, SCNN1A, KRT17, PKP3, PRSS22, SERINC2, KRT6A, PRSS8, BTC, TOX3, NECTIN4,
EVPL, RUNX2, CDH1, KLF5, ATP2C2, SH3RF2, SYT8, UGT1A6, GPR39, C19orf33, KRT7, ADGRF4, GJB4, OVOL2, KRT18, WNT5B, DSP, FXYD3, CSN1S1, PPL, LSR, SLC44A3, NEDD9, TMEM61, S100A14,
PYGO2, FOXP4, BTN1A1, PPP1R13L, BAIAP2L1, KRT6B, EHF, BICDL2, BTN3A1, OVOL1, NHSL3, SULT1E1, FGFBP1, MAL2, KRT14, AGR2, TMEM184A, KRT15, PRLR, SFN, ERBB2, CLDN7, EPCAM, PRR15L, LIF,
BTN2A2, RBBP8NL, CLDN1, IRF6, S100A16, ITGB4, LAMA3, STAT3, KRT19, B3GNT3, FFAR1, TRIM29, MMP14, C11orf52, MISP, CITED1, KRT8, CSN2, ESRP1, C1orf116, ESRP2, C6orf132, SACK1H, LAD1, PIP,
PERP, EPHA2, RARRES1, SOWAHB, LAMB3, PRR15, COL17A1, IL22RA1, ITGB6

Gene list: Mammary Epithelial Cells
